TRIM26 (Homo sapiens): relations recorded in curated interaction databases

TRIM26 interacts with ACTB (BioGRID) [PMID 33869196]; ALB (BioGRID) [PMID 33869196]; ANLN (BioGRID) [PMID 31586073]; ANP32A (BioGRID) [PMID 33869196]; ANP32B (BioGRID) [PMID 33869196]; ANXA2 (BioGRID) [PMID 33869196]; ANXA4 (BioGRID) [PMID 33869196]; ANXA5 (BioGRID) [PMID 33869196]; APEX1 (BioGRID) [PMID 28986522]; ARFGAP3 (IntAct/BioGRID) [PMID 26496610]; ATG16L1 (BioGRID) [PMID 37689310]; ATP6V1E1 (BioGRID) [PMID 33869196]; BEND7 (IntAct/BioGRID) [PMID 32296183]; BIVM (IntAct/BioGRID) [PMID 32296183]; BMI1 (IntAct) [PMID 34316702]; BMX (IntAct/BioGRID) [PMID 31980649]; CAMK2G (IntAct/BioGRID) [PMID 32707033]; CAND1 (IntAct/BioGRID) [PMID 21145461]; CASK (IntAct/BioGRID) [PMID 26496610]; CAVIN1 (IntAct/BioGRID) [PMID 28514442]; CC2D2A (IntAct/BioGRID) [PMID 26638075]; CCDC124 (BioGRID) [PMID 33869196]; CCDC140 (BioGRID) [PMID 33961781]; CEBPD (IntAct/DIP/BioGRID) [PMID 20805509]; CEP128 (IntAct/BioGRID) [PMID 26638075].
TRIM26 interacts with CEP162 (IntAct/BioGRID) [PMID 26496610]; CGAS (BioGRID) [PMID 30471916]; CHERP (IntAct/BioGRID) [PMID 26496610]; CHRM5 (BioGRID) [PMID 33961781]; CLTB (BioGRID) [PMID 33869196]; CNTRL (IntAct/BioGRID) [PMID 26638075]; CREB3 (IntAct/BioGRID) [PMID 26186194, 28514442, 33961781]; CT45A5 (BioGRID) [PMID 33961781]; CTIF (BioGRID) [PMID 29395067]; CTNNB1 (BioGRID) [PMID 36707504]; CTSZ (BioGRID) [PMID 33869196]; CUL3 (BioGRID) [PMID 35563538]; DACH2 (IntAct/BioGRID) [PMID 28514442, 33961781]; DCAF4 (BioGRID) [PMID 37689310]; DCLRE1C (IntAct/BioGRID) [PMID 26186194, 28514442]; DCTN1 (BioGRID) [PMID 34079125]; DDRGK1 (IntAct/BioGRID) [PMID 26186194, 28514442, 32807901, 33961781]; DDX41 (BioGRID) [PMID 33373584]; DECR1 (BioGRID) [PMID 33869196]; DECR2 (BioGRID) [PMID 33869196]; DNAJC9 (BioGRID) [PMID 33869196]; ECH1 (BioGRID) [PMID 33869196]; EEF1A1 (BioGRID) [PMID 33869196]; EIF4H (BioGRID) [PMID 33869196]; EMSY (IntAct/BioGRID) [PMID 26496610].
TRIM26 interacts with ENO1 (BioGRID) [PMID 33869196]; EPN2 (IntAct/BioGRID) [PMID 32296183]; EPN3 (IntAct/BioGRID) [PMID 32296183]; ESR1 (IntAct/BioGRID) [PMID 31527615]; ESR2 (BioGRID) [PMID 29509190]; EXD2 (BioGRID) [PMID 32877691]; FANCD2 (DIP) [PMID 20805509]; FAS (BioGRID) [PMID 34917906]; FBF1 (IntAct/BioGRID) [PMID 26638075]; FBXW7 (BioGRID) [PMID 33658012]; FKBP3 (BioGRID) [PMID 33869196]; GNB1 (BioGRID) [PMID 33869196]; GOLGA8A (BioGRID) [PMID 33961781]; HBP1 (BioGRID) [PMID 29911972]; HNF4A (BIND) [PMID 14988562]; HNRNPCL2 (BioGRID) [PMID 33961781]; HNRNPH1 (BioGRID) [PMID 26760575]; HNRNPL (BioGRID) [PMID 28611215]; HSPA8 (BioGRID) [PMID 33869196]; IFI16 (BioGRID) [PMID 25693804]; IKBKG (BioGRID) [PMID 26611359]; INCA1 (IntAct/BioGRID) [PMID 21750715]; IPO4 (DIP) [PMID 20805509]; IRF3 (BioGRID) [PMID 25763818]; KIF5A (HPRD) [PMID 9624122].
TRIM26 interacts with KIF5B (HPRD) [PMID 9624122]; KLC3 (IntAct/BioGRID) [PMID 26496610]; KRT14 (BioGRID) [PMID 33869196]; KRT16 (BioGRID) [PMID 33869196]; KRT18 (BioGRID) [PMID 33869196]; KRT19 (BioGRID) [PMID 33869196]; KRT6B (BioGRID) [PMID 33869196]; LARP7 (BioGRID) [PMID 26725010, 29845934]; LCA5 (IntAct/BioGRID) [PMID 26638075]; LDHA (BioGRID) [PMID 33869196]; LGALS3 (BioGRID) [PMID 33869196]; LLGL2 (IntAct/BioGRID) [PMID 28514442, 33961781]; LMNA (BioGRID) [PMID 24623722]; LRRC59 (BioGRID) [PMID 34079125]; MACROH2A1 (IntAct/BioGRID) [PMID 32296183]; MACROH2A2 (IntAct/BioGRID) [PMID 28514442, 33961781]; MAGEA6 (IntAct/BioGRID) [PMID 21516116, 32296183]; MARF1 (BioGRID) [PMID 29395067]; MDH2 (BioGRID) [PMID 33869196]; MECOM (BioGRID) [PMID 23858473]; MEPCE (BioGRID) [PMID 17643375, 29845934]; METTL8 (IntAct/BioGRID) [PMID 26496610]; MIR138-2 (BioGRID) [PMID 28431233]; MIR18B (BioGRID) [PMID 28431233]; MNAT1 (IntAct/BioGRID) [PMID 22493164].
TRIM26 interacts with MSRA (BioGRID) [PMID 33961781]; MTCH1 (IntAct/BioGRID) [PMID 26496610]; MYL12A (BioGRID) [PMID 33869196]; NEIL1 (BioGRID) [PMID 33961781]; NQO1 (BioGRID) [PMID 33869196]; ORC1 (IntAct/BioGRID) [PMID 26496610]; OTUB2 (BioGRID) [PMID 23105109]; PCDH10 (BioGRID) [PMID 33961781]; PCNA (BioGRID) [PMID 33869196]; PES1 (IntAct/BioGRID) [PMID 28514442, 33961781]; PHB1 (BioGRID) [PMID 33869196]; PHF10 (IntAct/BioGRID) [PMID 26496610]; PHF7 (IntAct/BioGRID) [PMID 22493164]; PHF8 (IntAct/BioGRID) [PMID 26496610]; PNKP (BioGRID) [PMID 15385968]; PNMA8A (BioGRID) [PMID 33961781]; PRDX1 (BioGRID) [PMID 33869196]; PRKCSH (BioGRID) [PMID 33869196]; PRKCZ (IntAct/BioGRID) [PMID 31980649]; PRKN (BioGRID) [PMID 35256949, 35509820]; PSMA1 (BioGRID) [PMID 33869196]; PSMD8 (BioGRID) [PMID 33869196]; PSME1 (BioGRID) [PMID 33869196]; PTP4A2 (BioGRID) [PMID 28675297]; PYHIN1 (IntAct/BioGRID) [PMID 26186194, 28077445, 28514442, 33961781].
TRIM26 interacts with PYM1 (BioGRID) [PMID 33869196]; RABEP1 (IntAct/BioGRID) [PMID 21988832]; RACK1 (BioGRID) [PMID 33869196]; RBM39 (BioGRID) [PMID 35271311]; RECQL4 (BioGRID) [PMID 29229926, 34921745]; RIN3 (BioGRID) [PMID 32552912]; RNF10 (IntAct/BioGRID) [PMID 22493164, 33961781]; RNF126 (IntAct/BioGRID) [PMID 22493164]; RNF2 (BioGRID) [PMID 24457600]; RPL26 (BioGRID) [PMID 33961781]; RPL35 (BioGRID) [PMID 33961781]; RPL7 (BioGRID) [PMID 33869196]; RPL7A (BioGRID) [PMID 33869196]; RPS2 (BioGRID) [PMID 33869196]; RPS3 (BioGRID) [PMID 33869196]; RPS3A (BioGRID) [PMID 33869196]; RPS6 (BioGRID) [PMID 33869196]; RPS7 (IntAct/BioGRID) [PMID 28514442]; SLC7A11 (BioGRID) [PMID 33869196]; SLX4IP (BioGRID) [PMID 31495888]; SNAP29 (BioGRID) [PMID 33869196]; SON (BioGRID) [PMID 22939629]; SOX2 (IntAct/BioGRID) [PMID 23667531, 34732716]; SPAG5 (DIP) [PMID 20805509]; SQSTM1 (BioGRID) [PMID 34079125].
TRIM26 interacts with SRP9 (BioGRID) [PMID 35271311]; SRRM2 (BioGRID) [PMID 16159877]; SSX2IP (IntAct/BioGRID) [PMID 26638075]; STOM (BioGRID) [PMID 33869196]; SUMO2 (BioGRID) [PMID 19394292]; TAB1 (BioGRID) [PMID 34017102]; TBK1 (BioGRID) [PMID 26611359]; TFPI2 (BioGRID) [PMID 33961781]; THAP1 (IntAct/BioGRID) [PMID 21516116, 25416956, 32296183]; THAP7 (IntAct/BioGRID) [PMID 26186194, 28514442]; TLE5 (IntAct/BioGRID) [PMID 25416956, 32296183]; TOP1 (IntAct/BioGRID) [PMID 26496610]; TPD52L2 (BioGRID) [PMID 33869196]; TPM1 (BioGRID) [PMID 33869196]; TPM3 (BioGRID) [PMID 33869196]; TPM4 (BioGRID) [PMID 33869196]; TRIM28 (BioGRID) [PMID 35271311]; TRIM41 (IntAct/BioGRID) [PMID 22493164]; TRIM67 (BioGRID) [PMID 36215168]; TXNL1 (BioGRID) [PMID 33869196]; UBC (BioGRID) [PMID 16196087]; UBE2D1 (IntAct/BioGRID) [PMID 19549727]; UBE2D2 (IntAct/BioGRID) [PMID 19549727]; UBE2D3 (IntAct/BioGRID) [PMID 19549727, 34017102]; UBQLN2 (BioGRID) [PMID 33277362].
TRIM26 interacts with UBR5 (DIP) [PMID 20805509]; USP36 (BioGRID) [PMID 23105109]; USP39 (BioGRID) [PMID 23105109, 33649471]; USP5 (BioGRID) [PMID 23105109]; UTP23 (BioGRID) [PMID 33961781]; XPO1 (DIP/BioGRID) [PMID 20805509, 26673895]; YAF2 (IntAct/BioGRID) [PMID 28514442, 33961781]; YWHAE (BioGRID) [PMID 33869196]; ZBTB2 (BioGRID) [PMID 33301849]; ZBTB38 (IntAct/BioGRID) [PMID 26186194, 28514442, 33961781]; ZEB1 (BioGRID) [PMID 33649471]; ZNF169 (IntAct/BioGRID) [PMID 28514442, 33961781]; ZNF223 (IntAct/BioGRID) [PMID 28514442, 33961781]; ZNF263 (BioGRID) [PMID 32051553]; ZNF418 (BioGRID) [PMID 33961781]; ZNF460 (BioGRID) [PMID 33961781]; ZNF689 (BioGRID) [PMID 33961781]; ZNF707 (IntAct/BioGRID) [PMID 26186194, 28514442, 33961781].